Transcription factor: ZNF823 (zinc finger protein 823)
Species: Homo sapiens
Database: ChEA3 tissue library, lung
Content: genes co-expressed with the factor in samples of this tissue

Co-expressed genes (300):
AP000866.1, HMGN2P21, RP11-388M20.7, RP11-290D2.5, HNRNPA1P45, UBE2V2P1, RP11-52B19.1, SLC25A51P2, LSM6P2, RP11-366M4.17, NXF4, RPS3AP30, HNRNPA1P29, MFAP1P1, TIMM8A, RP11-328C8.2, KRT18P67, RPL7AP3, HSPD1P16, C19orf18, EEF1E1-BLOC1S5, RP11-423E7.1, RP11-275F13.3, HMGB3P6, RP11-793I11.1,
ZNF501, LSM5, BEX2, RP11-883G10.1, POLR1F, NDUFB6, ZNF57, KRT18P28, KRT18P34, PIGHP1, CLCNKB, MKS1, RPP40, YAE1, AC009474.2, EIF1P2, SPATA3, ATP5PBP1, IGSF5, FANCB, DEMA1, RP11-242D8.3, MRPL18, DHRS4L1, MRPL32,
CDC42P3, ZNF93, BNIP3P16, AC105052.1, AC068522.4, TIMM23, LSM6, NDUFC2, CTB-79E8.3, RP11-518K17.4, COX5BP2, MRPL35, PCDHA13, RP1-130L23.1, MORF4L2P1, ANKRD10, MRPL16, CTD-2666L21.1, CXorf58, ITIH1, RP11-214K3.25, UBE2V2P4, MRPS9, LAGE3, FASTKD3,
AC006994.1, ZNRD2, ZNF815P, RP11-363H12.1, RP11-80H5.5, FBXO4, METTL27, RPL36P18, NDUFB7, RPL23AP55, CDA, TRIM32, RPL26L1, CDK7, C1GALT1C1, RP11-467L13.4, AP000275.65, HIKESHI, ATP5PDP2, POGLUT2, RP1-186E20.1, AC073465.1, TFPT, MRPL11, XAGE1B,
NDUFB9, NR2C2AP, RPL7P35, GGCT, XAGE1A, PEX3, MRPS28, NEDD8, TMSB10P1, MRPL13, ORC5, CIAO2A, SLC67A1-AS, RAB1C, ISCA2, MRPS22, RP11-390K5.1, BTF3L4P2, VTA1, NUP62CL, AP000361.2, CLRN1, COA3, UCHL3, QDPR,
RPA3, SRFBP1, GRPEL1, UQCRQ, RP11-208G20.2, MRPL15, F12, MRPL58, TIMMDC1, CH17-13I23.3, SSX13P, ALG5, ATP5MC1, NDUFB3, RPP21, MIS18A, MRPL54, CTD-2012J19.1, PSMA1, NDUFA13, AADACL3, FCRLB, ANKRD49, RPL21P5, DAD1,
SAAL1, PTS, VRTN, TMEM126A, AC068134.10, TMEM147, TCEAL1, TPMTP1, CLMB, THYN1, GAGE12B, NSRP1P1, PPIAP21, ARL4A, PRELID3BP3, RP11-234N17.1, CALM2P4, AC010091.1, PES1P2, LIN7B, SLC39A4, RP11-618P13.1, RP11-1109M24.14, PRSS21, CYCS,
NCOR1P1, SNRPG, XRCC4, POMP, POLR2K, CENPS-CORT, SLC35F2, CBX3, MRPL34, SSBP1, MTX2, VPS25, EEF2KMT, TOMM5, RP11-592N21.1, TH, STARD3NL, C11orf98, ZNF607, NPM1P36, MRPL21, CCDC167, NOL7, MRPL22, POLR1C,
UQCR11, CHAC2, RPL30P4, NDUFAB1, PSPHP1, RP11-74B21.1, RP4-706A16.3, SNRPC, ERCC8, RBMX2, H2AZ1, UQCC3, AGPAT5, TEX29, AK6, BEX5, MTCH2, TACO1, C18ORF21, SLIRP, SELENOH, MCHR2, UMPS, ABRACL, NDUFA8,
RPL19P21, DPY30, COMMD8, MRPL50, MTRES1, NAA20, IFT46, RAB38, MRPS24, ZNF491, RP11-646D13.1, COXFA4, RP11-270C12.3, EBNA1BP2, TMEM223, PET100, WDR83OS, TAF5, VRK2, YJU2, OCIAD2, ZNF77, NDUFC1, EEF1E1, MRPL51,
RPL7P47, APOO, KRABD1, VRK1, SMIM19, SHLD1, PSMD10, RNF113A, MRPL19, NDUFC2-KCTD14, RPL36AP43, MKKS, FAUP1, ZNF133, UNC50, DNAJC30, MRPL57, RPL36AL, MCEE, EXOSC8, MCAT, TRAPPC2B, FANCF, NXT1, RP13-383K5.4,
VWDE, COX16, TCEAL8, ACP1, ZNF561, IDH3B, STEAP1B, PSPH, BUD31, DUSP11, C19orf33, NFXL1, TEX19, ADIRF, SUMO1, CGREF1, PSMB3, GOLT1A, ZBTB9, C11orf58, RP1-15D7.1, MRPL55, NDUFAF2, C19orf53, MRPS18C
